Gene list: Alcohol-Induced Disorders, Nervous System
Species: Homo sapiens
Database: Harmonizome dataset HuGE Navigator Gene-Phenotype Associations
Set type: phenotype
Association: gene-phenotype associations by automated GWAS curation
Measurement: genetic association by text-mining

Genes (10):
- DBH (dopamine beta-hydroxylase)
- DRD1 (dopamine receptor D1)
- CHRNB3 (cholinergic receptor nicotinic beta 3 subunit)
- CYP2E1 (cytochrome P450 family 2 subfamily E member 1)
- GABRA2 (gamma-aminobutyric acid type A receptor subunit alpha2)
- ADH4 (alcohol dehydrogenase 4 (class II), pi polypeptide)
- CHRNA6 (cholinergic receptor nicotinic alpha 6 subunit)
- ADH1C (alcohol dehydrogenase 1C (class I), gamma polypeptide)
- ADH1B (alcohol dehydrogenase 1B (class I), beta polypeptide)
- KCNJ6 (potassium inwardly rectifying channel subfamily J member 6)
